interleukin-11 receptor binding
Macaca mulatta, Gene Ontology annotations

Binding to an interleukin-11 receptor.

Identifier: GO:0005142
Parent terms: is a cytokine receptor binding; is a growth factor receptor binding
Aspect: molecular function
Evidence codes: IEA electronic annotation

Genes annotated directly (1):
- A0A1D5QMG0: enables, IEA
